Cell type: Cancer stem cell, Head and neck, Head and Neck Cancer
Species: Homo sapiens
Database: CellMarker 2.0
Papers: ALCAM/CD166: A pleiotropic mediator of cell adhesion, stemness and cancer progression. Cytokine & growth factor reviews 2021 (PMID 34272152)
Tissue: Head and neck
Condition: Head and Neck Cancer

Marker genes (1):
- ALCAM (activated leukocyte cell adhesion molecule): reported as CD166; review (PMID 34272152)
